Gene list: Developmental Absence Of Tooth
Species: Homo sapiens
Database: Harmonizome dataset DisGeNET Gene-Disease Associations
Link: https://www.disgenet.org/browser/0/1/0/C0399352
Set type: disease
Association: gene-disease associations curated from genetic association studies
Measurement: genetic association by data aggregation from genome-wide association and other genetic association studies

Genes (39):
NECTIN1, MAPK14, FGFR1, DCAF17, CHDH, EDA, WNT5A, NOL11, LTBP3, WNT10A, TGFA, RPS6KA3, OTOR, CHD7, KISS1R, FGF8, IRX5, MSX1, TNF, IRF6, FZD2, PAX9, FOXP1, DVL1, CSRP3,
FLNA, EDAR, COTL1, MBL2, IFT122, BMP4, DVL3, UBXN11, ARHGAP15, FGF17, IHH, EDARADD, CALML3, CACNA1S
